microRNA set: C15orf38
Species: Homo sapiens
Database: miEAA, NPInter mature

microRNAs (10):
- hsa-miR-548b-3p
- hsa-miR-19b-2-5p
- hsa-miR-19b-1-5p
- hsa-miR-496
- hsa-miR-128-3p
- hsa-miR-2110
- hsa-miR-19a-3p
- hsa-miR-4271
- hsa-miR-374b-3p
- hsa-miR-548m
